Transepithelial Transport (GO:0070633)
Homo sapiens, Enrichr library GO Biological Process 2026

Set type: genes annotated to a Gene Ontology biological process
Resource: http://www.geneontology.org/

Genes (24):
- ABCB1 (ATP binding cassette subfamily B member 1)
- ABCC1 (ATP binding cassette subfamily C member 1 (ABCC1 blood group))
- ABCC2 (ATP binding cassette subfamily C member 2)
- ABCG2 (ATP binding cassette subfamily G member 2 (JR blood group))
- BEST1 (bestrophin 1)
- CLCN7 (Cl-/H+ antiporter 7)
- CLCNKA (chloride voltage-gated channel Ka)
- CLCNKB (chloride voltage-gated channel Kb)
- CLDN18 (claudin 18)
- CXADR (CXADR cell adhesion molecule)
- GOLGA1 (golgin A1)
- GPLD1 (glycosylphosphatidylinositol specific phospholipase D1)
- OSTM1 (osteoclastogenesis associated transmembrane protein 1)
- PARP12 (poly(ADP-ribose) polymerase family member 12)
- PRKD1 (protein kinase D1)
- RHBG (Rh family B glycoprotein)
- RHCG (Rh family C glycoprotein)
- SLC12A1 (solute carrier family 12 member 1)
- SLC12A2 (solute carrier family 12 member 2)
- SLC1A1 (solute carrier family 1 member 1)
- SLC1A2 (solute carrier family 1 member 2)
- SLC1A3 (solute carrier family 1 member 3)
- SLC26A6 (solute carrier family 26 member 6)
- SLC9A4 (solute carrier family 9 member A4)
